Codeine Action Pathway
Mus musculus, PathWhiz, Enrichment Map gene sets

Identifier: PW000411
Note: members projected from human orthologs

Genes (27):
Adra1a, Atp1a1, Atp1a2, Atp1a3, Atp1b1, Atp1b2, Atp1b3, Cacna1a, Cacna2d2, Cacnb1, Chrna4, Chrnb2, Cyp2d22, Cyp3a16, Drd1, Grin1, Grin2a, Htr1a, Kcnd2, Oprm1, Pcsk2, Pomc, Scn10a, Scn1b, Slc6a2,
Slc6a3, Slc6a4
